Organism: Homo sapiens
Source: Enrichr library DepMap CRISPR GeneDependency CellLines 2023
Set type: genes whose CRISPR knockout reduces the fitness of a cancer cell line
Resource: https://depmap.org/

Genes (500):
AARS2, ABHD17A, ADAT3, ADSS2, AIP, ALDH18A1, AMY2A, ANAPC13, ANKRD49, AP1G1, APC, APH1A, AQP7, ARHGAP11A, ARL8B, ARMC10, ARMC5, ARPC2, ASNS, ATG13, ATIC, ATP2B1, ATXN10, ATXN7L3, AURKAIP1,
B3GNT2, BCS1L, BECN1, BET1, BIRC6, BLTP2, BMF, BMPR1A, BRAP, BRCA1, BRD2, BRWD1, C12orf56, C9orf78, CA5A, CAB39, CAD, CAND1, CARM1, CARS2, CASC3, CCDC6, CCNC, CCND2, CDC25A,
CDH24, CDIN1, CDK13, CDX2, CENPP, CEP85, CEP97, CHCHD3, CHD8, CHKA, CHTF8, CHTOP, CIAO2A, CIRSR, CKS2, CLDN19, CLK2, CMC1, CMIP, CNOT4, CNOT9, CNPY2, CNTROB, COA5, COA6,
COA7, COASY, COG2, COG4, COG6, COP1, COQ2, CORO6, COX11, COX18, COX4I1, COX5B, COX6B1, COX6C, CRACD, CSNK2A1, CTNNB1, CUL2, CYC1, DARS2, DDA1, DDX1, DEFB129, DEPDC1, DET1,
DHODH, DHX29, DIDO1, DLD, DLST, DMKN, DNAAF5, DNAJA1, DNAJC30, DNLZ, DNTTIP1, DPH1, DPH2, DPH6, DRG1, DUXA, EDC4, EFR3A, EGFR, EHMT2, ELOF1, EMC1, EPN2, EPOP, ERBB2,
ERCC6L, FAF2, FAM171A2, FAM219A, FAM229A, FAM50A, FASTKD5, FERMT3, FIG4, FIS1, FLII, FOXO3, FOXO3B, FPGS, FRG2C, GART, GATAD1, GATC, GCSH, GET4, GFM1, GJD3, GMNN, GNG3, GOLGA6D,
GOLGA8R, H2AC7, H3C1, H3C11, H3C3, HAPLN2, HAPSTR1, HECTD1, HEMK2, HIGD2A, HIKESHI, HNF1A, HNF4G, HNRNPA1L2, HNRNPF, HSD17B10, ICE2, IDH3A, IGF1R, IL12RB2, IMMT, IMPDH2, INS, INTS10, INTS15,
IPO4, IPPK, ISYNA1, ITGAV, ITPKA, JPH4, JTB, KATNB1, KBTBD2, KCNJ9, KCTD10, KDM5C, KIF14, KLF5, KLHDC8A, KMT2B, KNTC1, KRAS, KRT33A, KRTAP10-1, KRTAP4-8, KRTAP4-9, LAGE3, LARS2, LENG8,
LGALS9B, LIAS, LIN54, LPCAT3, LRRC37A3, LST1, LTB4R, LUC7L2, MAFK, MALL, MARCHF5, MARK2, MBTD1, MBTPS2, MCMBP, MED19, MED23, MED24, MEN1, METTL17, MEX3A, MGAT1, MIX23, MKI67, MOG,
MORC2, MPHOSPH6, MRE11, MRPL12, MRPL14, MRPL16, MRPL17, MRPL24, MRPL28, MRPL40, MRPL46, MRPL50, MRPL51, MRPL54, MRPL58, MRPL9, MRPS18B, MRPS2, MRPS25, MRPS26, MRPS27, MRPS28, MRPS35, MRPS6, MRPS7,
MSH2, MT1F, MT2A, MTA2, MTCH2, MTHFD1, MYBL2, MYLIP, MZF1, MZT2A, NAA38, NAMPT, NASP, NCDN, NDUFA13, NDUFA6, NDUFA9, NDUFAF4, NFKBIE, NFYA, NISCH, NONO, NRDC, NSMCE1, NSMCE2,
NSMCE4A, NSRP1, NSUN4, NUDT16L1, NUP188, NUP37, NXT1, OR10A4, OR4K1, OR7G2, ORC3, P4HTM, PARL, PARN, PCBD1, PCDH10, PCM1, PCNT, PDSS1, PFAS, PGBDF, PGLS, PGM3, PHF12, PIK3CA,
PIK3R4, PMM2, PNISR, POGZ, POLG2, POLR1G, POLR2M, POM121, PPA2, PPCDC, PPCS, PPHLN1, PPIH, PPP6C, PRADC1, PRCC, PRDM10, PRKAR2A, PRKRIP1, PRMT7, PRPF39, PRRC2A, PRRC2C, PSAT1, PSPC1,
PTBP1, PTCD1, PTDSS1, PTK2, PTTG1, PYURF, QRSL1, RAB10, RAB11A, RAB6A, RAB7A, RABIF, RANBP1, RARS2, RB1CC1, RBIS, RBM10, RBM12, RBM15, RBM27, RCC1L, RELA, REV1, REV3L, RFWD3,
RGP1, RHBDF1, RHOA, RHOF, RIF1, RMI2, RNF168, RNF40, RPIA, RPRD2, RPUSD4, RSPH9, RTTN, SACK1H, SAMD4B, SCG5, SCNM1, SCRT1, SDHAF2, SDHB, SEC24A, SELENOK, SFTA2, SINHCAF, SLC20A1,
SLC25A26, SLC25A38, SLC25A5, SLC2A1, SLC39A10, SLC4A7, SLF2, SLIRP, SLMAP, SMAD7, SMARCA4, SMIM3, SNRPA, SOS1, SOWAHC, SOX9, SP2, SPAG5, SPICE1, SPRING1, SREBF1, SRM, SRRD, SRSF9, SSBP1,
STAMBP, STEEP1, STIP1, STK11, STK39, STK40, SUCLA2, SUGP2, SUPT20H, SUZ12, SYNCRIP, SYNPO2L, TACC3, TADA1, TADA2B, TADA3, TAF1D, TAF3, TAF6L, TBL1XR1, TCERG1, TCF7, TCF7L2, TEDC1, TEFM,
TEN1, TEX14, THOC6, TIMM17A, TIPE2, TKT, TLCD1, TM2D1, TMEM167A, TMEM201, TMEM41B, TMX2, TNFRSF8, TOMM70, TOR2A, TOX4, TPK1, TPRKB, TRIM9, TRIR, TRMT6, TRNAU1AP, TSC2, TSC22D2, TSEN34,
TSSK4, TSSK6, TTC7A, TUBB4B, TUBD1, TUBE1, TUFM, UAP1, UBA6, UBE2G2, UBE2H, UBE2J2, UBE2S, UBIAD1, UGP2, UMPS, UNC5B, UPF3B, UQCRB, UQCRQ, USP18, UTP14A, UXS1, VAC14, VPS26A,
VPS29, VPS52, VPS54, VTI1B, WAC, WASHC2C, WDR48, WFIKKN2, XAGE3, XRCC2, YAP1, YJEFN3, YME1L1, YPEL1, ZBTB2, ZBTB7A, ZC3H13, ZC3H4, ZFC3H1, ZFP69, ZMYND8, ZNF143, ZNF367, ZNF593, ZRANB2

Gene set: HT115
